FOXD1 (forkhead box D1)
Homo sapiens, ChEA3 tissue library, brain

Content: genes co-expressed with the factor in samples of this tissue

Co-expressed genes (300):
CAVIN1, NIBAN2, HMGA1, ITGB1, MYOF, PFN1, PPP1R14B, CCND1, ATP5MGP2, ITGA3, EIF5A, CPA4, LGALS1, FOSL1, RP11-170N16.1, TGFB1, LOXL2, FOXL1, S100A16, RTL3, WDR1, LIF, RP11-64D22.5, GJD3, TLN1,
PLP2, TNFRSF12A, TAGLN2, TPM4, TCIRG1, FN1, TBX18, NT5E, PLAU, ACTN1, IRAK1, LOXL1, SPOCD1, ACTN4, CAV1, SERPINA9, PXN, SHC1, MYO1C, SLC16A3, S100A6, P4HB, RCN3, CAVIN3, COL6A2,
PIEZO1, FSTL3, PTGER2, EHD2, SURF4, CAPN2, FKBP10, TPM2, LRRC59, ARIH2P1, EHBP1L1, COPZ2, EIF4A1, G6PD, TRAM2, INHBA, KRTAP2-3, SDC1, ITGA5, MMP14, FBN1, MYL9, COL13A1, CD151, FOXC2,
APCDD1L, ECE1, SLC4A2, SZRD1, PTBP1, QSOX1, SNX18P25, COL4A1, PHLDA2, S100A11, TUBB6, AC004231.7, FXYD5, ANPEP, FHL2, IER3, MMP2, HM13, LOX, TMED9, MVP, STEAP3, MYH9, TIMP1, SEC61A1,
MLPH, CDKN2A, KRT80, GPAA1P1, CTHRC1, TNFRSF10D, OSMR, CSPG4, IGFBP6, VCP, ID3, PLEKHG4, PERM1, TGFBR2, CD109, LTBP2, PLOD1, ADAM12, TOR4A, SYDE1, TGFBI, ADAMTSL1, EMP3, UBE2S, AC009238.8,
KRTAP1-5, HCG4P7, POFUT1, ITPR3, CGB8, IGFBP7, SERPINH1, MYEOV, PYCR1, ECM1, COL4A2, RHOC, CALR, KRTAP1-1, FLNC, VIM, RAB34, DDX43P3, RAC2, MYDGF, LAMP1, CHPF2, SERPINE1, PPP1CA, ADGRE5,
CTB-60B18.22, EFEMP2, GGT8P, TRGV7, ZYX, CD248, EIF4G1, MSN, RALY, SMTN, PKM, KDELR2, TRAPPC2P3, SH2B3, ITGB3, SRPX, EIF2S2, TSPAN4, TPM3, GREM1, LRP10, HMG20B, SLC1A5, RP11-200A13.2, ARHGDIA,
YBX3, PDIA4, SQOR, TSPO, PLOD2, ALDH1A3, LAMB3, COL6A3, SSMEM1, SBNO2, CD63, RHOD, TRBJ2-4, RPS17, TMEM109, NNMT, SIGMAR1, LAMC1, KANK2, MARVELD1, E2F1, MT1B, DPP9, MSC, DCBLD2,
EIF3B, SRM, GLIPR1, VCL, TKT, GANAB, AKR1C7P, DAZAP1, IGKV1OR2-108, STC1, MYL12A, UCN2, ELF4, ADAMTS12, ARPC1B, TBX2, MAPKAPK2, FAP, SLC39A14, CTB-60B18.15, GATA6, TRBV7-3, BMP1, CLIC1, KRT34,
KDELR3, TRBJ2-2P, AREG, COL7A1, TMCO4, COL6A1, CCN1, MXRA8, SERBP1, RBM3, PLAUR, EVC, IL6, PABPC1, AC073621.2, KRTAP16-1, TXNRD1, MT2A, SHMT2, TRBV12-3, OAZ1, DAP, FBL, C12orf75, ANXA1,
ASPH, CERS2, SDR42E1P3, RPL35, GNAI2, TXNDC5, IGSF23, TUBA1C, KCNN4, POSTN, CKAP4, MMP1, EMP1, TFDP1, IL24, IGFBP4, GALNT10, ABL1, HOXD11, CDSN, FLNA, HDGF, COL1A1, SLC2A4RG, EIF4EBP1,
SNRPB, GPRC5A, PYGL, CDCA4, CD70, VASP, MGAT4B, ATP1B3, PALM2AKAP2, RP11-153F5.3, YBX1, HDLBP, ITGA11, DDOST, CTD-2228K2.1, SLC52A2, PRELID1, OR10Y1P, ST13P21, TNFRSF1A, NCLN, TYMS, CSTB, PADI3, LMNB2
